Organism: Candida tropicalis MYA-3404
Source: Gene Ontology annotations
Aspect: molecular function
Evidence codes: IEA electronic annotation

Genes annotated directly (1):
- SAM4: enables, IEA

GO term: S-adenosylmethionine-homocysteine S-methyltransferase activity
Catalysis of the reaction: S-adenosyl-L-methionine + L-homocysteine = S-adenosyl-L-homocysteine + L-methionine.
Identifier: GO:0008898
Parent terms: is a S-methyltransferase activity; is a S-adenosylmethionine-dependent methyltransferase activity
